# antisocial personality disorder

Organism: Xenopus tropicalis
Source: Alliance of Genome Resources disease annotations
Evidence codes: IEA electronic annotation

A personality disorder that involves a pervasive pattern of disregard for, and violation of, the rights of others that begins in childhood or early adolescence and continues into adulthood.

Associated genes (3):
- cacng8 (calcium channel, voltage-dependent, gamma subunit 8): implicated via orthology, IEA based on Cacng8 (Mmu)
- htr1b (5-hydroxytryptamine (serotonin) receptor 1B, G protein-coupled): implicated via orthology, IEA based on HTR1B (Hsa)
- drd4 (dopamine receptor D4): implicated via orthology, IEA based on DRD4 (Hsa)

Identifier: DOID:10939
Synonyms: antisocial behavior; Antisocial Behavior Following Childhood Maltreatment, Susceptibility To; Antisocial Personalities; Antisocial Personality; Antisocial Personality Disorders; asocial personality
Parent terms: is a personality disorder
